Organism: Rattus norvegicus
Source: Rat Genome Database disease ontology annotations
Evidence codes: ISO sequence orthology

Genes annotated directly (1):
- Pou4f1 (POU class 4 homeobox 1): ISO from OMIM

Disease: ATAXIA, INTENTION TREMOR, AND HYPOTONIA SYNDROME, CHILDHOOD-ONSET
This disease is a neurodevelopmental disorder characterized by delayed walking due to ataxia, intention tremor, and hypotonia apparent from early childhood. Affected individuals have global developmental delay with mildly impaired intellectual development and speech delay or learning disabilities.
Identifier: DOID:9006671
Synonyms: ATITHS; childhood-onset ataxia, intention tremor, and hypotonia syndrome; POU4F1-RELATED CONDITION
Parent terms: is a Tremor; is a Ataxia; is a Muscle Hypotonia
